Organism: Rattus norvegicus
Source: miEAA, miRWalk GO mature

microRNAs (3):
rno-miR-125a-3p, rno-miR-125a-5p, rno-miR-455-5p

microRNA set: GO0034375 high density lipoprotein particle remodeling
